Organism: Caenorhabditis elegans
Source: Alliance of Genome Resources curated wild-type expression (part 8 of 18)
Further genes annotated only to more specific terms: 1231

Genes expressed here, continued:
- ctps-1: (larva Ce, in situ reporter) PMID:15338614; (adult Ce, in situ reporter) PMID:15338614
- rho-1: (all stages Ce, western) PMID:7798239; (Nematoda Life Stage, in situ reporter) PMID:16921365; 5 more
- C33A11.2: (embryo Ce, in situ reporter) PMID:24098140; (larva Ce, in situ reporter) PMID:24098140; 1 more
- che-12 (Crescerin-like protein che-12): (Nematoda Life Stage, expression assay) PMID:26378256
- strd-1 (STE20-related kinase adapter protein strd-1): (Nematoda Life Stage, in situ reporter) PMID:20023164
- eff-1: (Nematoda Life Stage, in situ reporter) PMID:30737314; (Nematoda Life Stage, in situ reporter) PMID:26854231; 20 more
- pmk-3: (Nematoda Life Stage, in situ reporter) PMID:26657059; (Nematoda Life Stage, in situ reporter) PMID:15707898; 1 more
- flr-4: (2-fold embryo Ce, in situ reporter) PMID:15647385; (L3 larva Ce, in situ reporter) PMID:15647385; 10 more
- mir-41 (ncRNA): (L4 larva Ce, in situ reporter) PMID:18981266; (embryo Ce, northern) PMID:11679671; 14 more
- unc-97: (Nematoda Life Stage, in situ reporter) PMID:17662976; (L1 larva Ce, in situ reporter) PMID:9885243; 9 more
- msp-3: (Nematoda Life Stage, immunohistochemistry) PMID:15975936
- rps-4: (larva Ce, in situ reporter) PMID:15338614; (adult Ce, in situ reporter) PMID:15338614
- eif-3.B: (larva Ce, in situ reporter) PMID:15338614; (adult Ce, in situ reporter) PMID:15338614
- vha-13 (V-type proton ATPase catalytic subunit A): (adult Ce, in situ reporter) PMID:15338614; (larva Ce, in situ reporter) PMID:15338614
- grl-15: (L2 larva Ce, in situ reporter) PMID:17076889; (L1 larva Ce, in situ reporter) PMID:17076889; 6 more
- pst-2: (L2 larva Ce, in situ reporter) PMID:19920077; (adult Ce, in situ reporter) PMID:19920077; 10 more
- dxbp-1: (L2 larva Ce, in situ reporter) PMID:17244357; (fully-elongated embryo Ce, in situ reporter) PMID:17244357; 11 more
- hog-1: (adult Ce, in situ reporter) PMID:17076889; (L2 larva Ce, in situ reporter) PMID:17076889; 3 more
- aipr-1: (Nematoda Life Stage, in situ reporter) PMID:29123133
- mir-37: (L4 larva Ce, RT-PCR) PMID:23599497; (adult Ce, RT-PCR) PMID:23599497; 8 more
- sre-4: (larva Ce, in situ reporter) PMID:15338614; (adult Ce, in situ reporter) PMID:15338614
- henn-1: (L1 larva Ce, in situ reporter) PMID:22829772; (L2 larva Ce, immunohistochemistry) PMID:22548001; 12 more
- dnj-28: (larva Ce, in situ reporter) PMID:15338614; (adult Ce, in situ reporter) PMID:15338614
- tag-30: (Nematoda Life Stage, immunohistochemistry) PMID:9442110
- copa-1: (adult Ce, in situ reporter) PMID:15338614; (larva Ce, in situ reporter) PMID:15338614
- bmk-1 (Kinesin-like protein): (Nematoda Life Stage, immunohistochemistry) PMID:15548597
- C18F10.2 (WSN domain-containing protein): (larva Ce, in situ reporter) PMID:15338614; (adult Ce, in situ reporter) PMID:15338614
- grl-17: (L4 larva Ce, in situ reporter) PMID:17076889; (L1 larva Ce, in situ reporter) PMID:17076889; 6 more
- npp-6: (Nematoda Life Stage, in situ reporter) PMID:27623381
- dmd-3: (adult Ce, in situ reporter) PMID:18550714; (L3 larva Ce, in situ reporter) PMID:18550714; 1 more
- nhr-152 (Nuclear Hormone Receptor family): (L2 larva Ce, in situ reporter) PMID:17244357; (elongating embryo Ce, in situ reporter) PMID:17244357; 5 more
- srt-28: (larva Ce, in situ reporter) PMID:15338614; (adult Ce, in situ reporter) PMID:15338614
- lis-1: (Nematoda Life Stage, expression assay) PMID:29348144; (L2 larva Ce, in situ reporter) PMID:11685578; 11 more
- T03D3.5: (embryo Ce, RNA in situ) PMID:16854972
- ife-2: (L2 larva Ce, in situ reporter) PMID:17277769; (L2 larva Ce, in situ reporter) PMID:20530576; 13 more
- vab-2: (elongating embryo Ce, immunohistochemistry) PMID:10619431; (Nematoda Life Stage, immunohistochemistry) PMID:10619431; 6 more
- cct-7: (Nematoda Life Stage, in situ reporter) PMID:20442418; (adult Ce, in situ reporter) PMID:15338614; 1 more
- fmi-1: (Nematoda Life Stage, in situ reporter) PMID:22442082; (Nematoda Life Stage, in situ reporter) PMID:23376536; 14 more
- gtsf-1: (Nematoda Life Stage, in situ reporter) PMID:21611156; (Nematoda Life Stage, in situ reporter) PMID:29769402
- cls-1: (adult Ce, in situ reporter) PMID:15338614; (larva Ce, in situ reporter) PMID:15338614
- sem-4 (Spalt-like protein sem-4): (embryo Ce, in situ reporter) PMID:29553368; (L2 larva Ce, in situ reporter) PMID:10926783; 4 more
- ash-2: (Nematoda Life Stage, immunohistochemistry) PMID:20555324
- mgl-2: (L4 larva Ce, in situ reporter) PMID:17244357; (Nematoda Life Stage, in situ reporter) PMID:31015396; 5 more
- nhr-123: (L3 larva Ce, in situ reporter) PMID:17244357; (fully-elongated embryo Ce, in situ reporter) PMID:17244357; 4 more
- F20D6.11: (adult Ce, in situ reporter) PMID:15338614; (larva Ce, in situ reporter) PMID:15338614
- try-5: (Nematoda Life Stage, in situ reporter) PMID:30470702; (adult Ce, in situ reporter) PMID:22125495; 1 more
- ceh-37 (Homeobox domain-containing protein;Homeobox protein ceh-37): (L1 larva Ce, in situ reporter) PMID:14536063; (L1 larva Ce, in situ reporter) PMID:17244357; 12 more
- semo-1: (Nematoda Life Stage, in situ reporter) PMID:31557719; (larva Ce, in situ reporter) PMID:15338614; 1 more
- W08F4.3: (adult Ce, in situ reporter) PMID:15338614; (larva Ce, in situ reporter) PMID:15338614
- cpr-5: (adult Ce, RT-PCR) PMID:8561899; (L3 larva Ce, RT-PCR) PMID:8561899; 4 more
- npp-3 (Nuclear Pore complex Protein): (Nematoda Life Stage, immunohistochemistry) PMID:22740626
- nac-2: (L4 larva Ce, in situ reporter) PMID:14678010; (L2 larva Ce, in situ reporter) PMID:14678010; 3 more
- patr-1: (Nematoda Life Stage, in situ reporter) PMID:18692039
- srz-16: (adult Ce, in situ reporter) PMID:15338614; (larva Ce, in situ reporter) PMID:15338614
- glb-2: (dauer larva Ce, RT-PCR) PMID:17916248; (L1 larva Ce, RT-PCR) PMID:17916248; 5 more
- tost-1: (Nematoda Life Stage, in situ reporter) PMID:31216475
- pxn-2: (elongating embryo Ce, in situ reporter) PMID:20876652; (fully-elongated embryo Ce, in situ reporter) PMID:20876652; 10 more
- trx-4: (larva Ce, in situ reporter) PMID:15338614; (adult Ce, in situ reporter) PMID:15338614
- zig-2: (postembryonic Ce, in situ reporter) PMID:11809975
- R166.2 (Cleft lip and palate transmembrane protein 1 homolog): (larva Ce, in situ reporter) PMID:15338614; (adult Ce, in situ reporter) PMID:15338614
- pry-1: (Nematoda Life Stage, in situ reporter) PMID:17276345; (larva Ce, in situ reporter) PMID:24569038; 1 more
- trmt-10C.2: (adult Ce, in situ reporter) PMID:15338614; (larva Ce, in situ reporter) PMID:15338614
- R07E5.7: (Nematoda Life Stage, in situ reporter) PMID:21611156; (adult Ce, in situ reporter) PMID:15338614; 3 more
- idha-1: (larva Ce, in situ reporter) PMID:15338614; (adult Ce, in situ reporter) PMID:15338614
- hmp-2: (Nematoda Life Stage, expression assay) PMID:30799241; (Nematoda Life Stage, in situ reporter) PMID:31588029; 4 more
- dnc-1: (Nematoda Life Stage, immunohistochemistry) PMID:9778526; (1-cell embryo Ce, immunohistochemistry) PMID:9778526; 3 more
- cdt-2: (Nematoda Life Stage, in situ reporter) PMID:20977703; (Nematoda Life Stage, in situ reporter) PMID:24924309; 1 more
- pmp-5: (adult Ce, in situ reporter) PMID:15338614; (larva Ce, in situ reporter) PMID:15338614
- cnp-2: (embryo Ce, in situ reporter) PMID:18593529; (L2 larva Ce, in situ reporter) PMID:18593529; 4 more
- slfl-5: (adult Ce, RNA in situ) PMID:16854972
- asp-3: (L2 larva Ce, in situ reporter) PMID:11997343; (adult Ce, in situ reporter) PMID:11997343; 2 more
- F09B9.4: (L2 larva Ce, in situ reporter) PMID:17848203; (fully-elongated embryo Ce, in situ reporter) PMID:17848203; 4 more
- T16G1.6: (larva Ce, in situ reporter) PMID:20929438; (adult Ce, in situ reporter) PMID:20929438
- sax-7: (Nematoda Life Stage, in situ reporter) PMID:15775964; (Nematoda Life Stage, immunohistochemistry) PMID:20515680; 9 more
- dpf-2: (adult Ce, in situ reporter) PMID:15338614; (larva Ce, in situ reporter) PMID:15338614
- har-1: (adult Ce, in situ reporter) PMID:21611156; (adult Ce, in situ reporter) PMID:15338614; 3 more
- rpl-9: (adult Ce, in situ reporter) PMID:15338614; (larva Ce, in situ reporter) PMID:15338614
- sams-1: (embryo Ce, in situ reporter) PMID:21389045; (L2 larva Ce, in situ reporter) PMID:21389045; 4 more
- cdc-25.1: (all stages Ce, northern) PMID:9918692; (adult hermaphrodite Ce, immunohistochemistry) PMID:11847114; 8 more
- pcp-1: (adult Ce, in situ reporter) PMID:15338614; (larva Ce, in situ reporter) PMID:15338614
- flp-14: (Nematoda Life Stage, immunohistochemistry) PMID:12657671
- gpx-6: (adult Ce, in situ reporter) PMID:15338614; (larva Ce, in situ reporter) PMID:15338614
- unc-33: (Nematoda Life Stage, in situ reporter) PMID:32293562; (Nematoda Life Stage, immunohistochemistry) PMID:16236031; 1 more
- hmg-1.2: (L1 larva Ce, in situ reporter) PMID:10197987; (L3 larva Ce, in situ reporter) PMID:10197987; 6 more
- nhr-133: (fully-elongated embryo Ce, in situ reporter) PMID:17244357; (L2 larva Ce, in situ reporter) PMID:17244357; 5 more
- dyf-17: (adult Ce, in situ reporter) PMID:21740898; (Nematoda Life Stage, in situ reporter) PMID:21740898; 5 more
- ref-2: (L1 larva Ce, in situ reporter) PMID:17244357; (L3 larva Ce, immunohistochemistry) PMID:12091304; 13 more
- ivd-1: (adult Ce, in situ reporter) PMID:15338614; (larva Ce, in situ reporter) PMID:15338614
- mdt-8: (adult Ce, in situ reporter) PMID:15338614; (larva Ce, in situ reporter) PMID:15338614
- sknr-1: (larva Ce, in situ reporter) PMID:15338614; (adult Ce, in situ reporter) PMID:15338614
- T27A10.6: (L2 larva Ce, RNA in situ) PMID:15987632; (L4 larva Ce, RNA in situ) PMID:15987632; 1 more
- C02F12.5: (adult Ce, in situ reporter) PMID:15338614; (larva Ce, in situ reporter) PMID:15338614
- rme-8: (Nematoda Life Stage, immunohistochemistry) PMID:11451999; (Nematoda Life Stage, in situ reporter) PMID:21408209; 4 more
- cec-8: (Nematoda Life Stage, in situ reporter) PMID:16094371
- hat-1: (adult Ce, RNA in situ) PMID:16854972; (adult Ce, in situ reporter) PMID:15338614; 1 more
- osm-8: (larva Ce, in situ reporter) PMID:21253570
- clec-78: (L1 larva Ce, in situ reporter) PMID:11997343; (embryo Ce, in situ reporter) PMID:11997343; 4 more
- msp-19: (Nematoda Life Stage, immunohistochemistry) PMID:15975936
- rps-14 (Small ribosomal subunit protein uS11): (adult Ce, in situ reporter) PMID:15338614; (larva Ce, in situ reporter) PMID:15338614
- tba-9: (Nematoda Life Stage, in situ reporter) PMID:20421600
- H16D19.3: (fully-elongated embryo Ce, in situ reporter) PMID:17244357; (L1 larva Ce, in situ reporter) PMID:17244357; 4 more
- ima-3: (Nematoda Life Stage, immunohistochemistry) PMID:11311162; (all stages Ce, northern) PMID:11311162; 1 more
- toe-2: (Nematoda Life Stage, in situ reporter) PMID:24961802
- grk-1: (adult Ce, in situ reporter) PMID:15338614; (larva Ce, in situ reporter) PMID:15338614
- nhr-219: (larva Ce, in situ reporter) PMID:15338614; (adult Ce, in situ reporter) PMID:15338614
- cyn-8: (adult Ce, in situ reporter) PMID:10340496; (embryo Ce, RT-PCR) PMID:10340496; 10 more
- srb-16: (Nematoda Life Stage, expression assay) PMID:28662030; (larva Ce, in situ reporter) PMID:15338614; 1 more
- daf-31: (L1 larva Ce, in situ reporter) PMID:25330189; (L2 larva Ce, in situ reporter) PMID:25330189; 5 more
- rab-8: (Nematoda Life Stage, in situ reporter) PMID:20980383; (Nematoda Life Stage, in situ reporter) PMID:21611156; 1 more
- nhr-129: (Nematoda Life Stage, in situ reporter) PMID:22901814
- cnx-1: (Nematoda Life Stage, immunohistochemistry) PMID:16256074; (larva Ce, in situ reporter) PMID:15338614; 8 more
- col-36 (Cuticle collagen 36): (L2 larva Ce, RT-PCR) PMID:8299960; (dauer larva Ce, RT-PCR) PMID:8299960; 1 more
- mir-249: (adult Ce, in situ reporter) PMID:19235721; (L3 larva Ce, RT-PCR) PMID:23599497; 13 more
- gyg-2: (adult Ce, RNA in situ) PMID:16854972
- letm-1: (Nematoda Life Stage, in situ reporter) PMID:17606466
- ifp-1: (fully-elongated embryo Ce, in situ reporter) PMID:15540462; (L2 larva Ce, immunohistochemistry) PMID:15540462; 11 more
- hot-4: (adult Ce, in situ reporter) PMID:15338614; (larva Ce, in situ reporter) PMID:15338614
- dao-5 (Nucleolar protein dao-5): (Nematoda Life Stage, immunohistochemistry) PMID:22768349; (Nematoda Life Stage, in situ reporter) PMID:24722283; 4 more
- npr-1 (Neuropeptide receptor npr-1): (Nematoda Life Stage, in situ reporter) PMID:12410311; (L4 larva Ce, in situ reporter) PMID:12410311; 6 more
- elt-3: (L1 larva Ce, in situ reporter) PMID:21177963; (L1 larva Ce, in situ reporter) PMID:17244357; 25 more
- flp-17: (L1 larva Ce, in situ reporter) PMID:11997343; (L4 larva Ce, in situ reporter) PMID:11997343; 4 more
- snap-1: (larva Ce, in situ reporter) PMID:15338614; (adult Ce, in situ reporter) PMID:15338614
- unc-62: (all stages Ce, in situ reporter) PMID:23586691; (comma embryo Ce, in situ reporter) PMID:23586691; 26 more
- chn-1: (L2 larva Ce, in situ reporter) PMID:15294159; (L2 larva Ce, in situ reporter) PMID:15135044; 11 more
- ubh-4: (Nematoda Life Stage, expression assay) PMID:37767001
- C01G10.10: (larva Ce, in situ reporter) PMID:15338614; (Nematoda Life Stage, in situ reporter) PMID:19578062
- grl-29: (larva Ce, in situ reporter) PMID:15338614; (L1 larva Ce, in situ reporter) PMID:17076889; 4 more
- mir-788: (L2 larva Ce, in situ reporter) PMID:18981266; (L4 larva Ce, in situ reporter) PMID:18981266; 4 more
- efl-3: (L1 larva Ce, in situ reporter) PMID:21596899; (Nematoda Life Stage, in situ reporter) PMID:22901814; 5 more
- ekl-1: (L4 larva Ce, western) PMID:19804758; (adult Ce, western) PMID:19804758; 5 more
- gpi-1: (larva Ce, in situ reporter) PMID:15338614; (adult Ce, in situ reporter) PMID:15338614
- let-653: (larva Ce, in situ reporter) PMID:15338614; (Nematoda Life Stage, in situ reporter) PMID:32636811; 2 more
- sra-20 (Serpentine receptor class alpha-20): (adult Ce, in situ reporter) PMID:15338614; (larva Ce, in situ reporter) PMID:15338614
- bath-41: (adult Ce, in situ reporter) PMID:15338614; (larva Ce, in situ reporter) PMID:15338614
- pat-9: (adult Ce, immunohistochemistry) PMID:22616817; (L1 larva Ce, immunohistochemistry) PMID:22616817; 5 more
- hsp-16.48: (fully-elongated embryo Ce, in situ reporter) PMID:1550963; (gastrulating embryo Ce, in situ reporter) PMID:1550963; 3 more
- K08C7.4: (L1 larva Ce, in situ reporter) PMID:11997343; (L4 larva Ce, in situ reporter) PMID:11997343; 4 more
- sra-22: (larva Ce, in situ reporter) PMID:15338614; (adult Ce, in situ reporter) PMID:15338614
- ceh-9: (L1 larva Ce, in situ reporter) PMID:17244357; (adult Ce, in situ reporter) PMID:17244357; 5 more
- disl-2 (DIS3-like exonuclease 2): (Nematoda Life Stage, in situ reporter) PMID:28165511
- cdd-1: (embryo Ce, in situ reporter) PMID:12071843; (L1 larva Ce, in situ reporter) PMID:12071843; 6 more
- dnj-12: (adult Ce, in situ reporter) PMID:15338614; (larva Ce, in situ reporter) PMID:15338614
- zhit-3: (Nematoda Life Stage, in situ reporter) PMID:21611156; (Nematoda Life Stage, in situ reporter) PMID:22901814
- nuaf-3 (NADH dehydrogenase): (Nematoda Life Stage, in situ reporter) PMID:21611156
- cft-1: (larva Ce, in situ reporter) PMID:15338614; (adult Ce, in situ reporter) PMID:15338614
- ins-7: (L3 larva Ce, in situ reporter) PMID:11274053; (fully-elongated embryo Ce, in situ reporter) PMID:11274053; 5 more
- frm-4: (larva Ce, in situ reporter) PMID:15338614; (adult Ce, in situ reporter) PMID:15338614
- hex-1: (L1 larva Ce, in situ reporter) PMID:17636254; (L3 larva Ce, in situ reporter) PMID:17636254; 6 more
- sptf-2: (adult Ce, in situ reporter) PMID:17244357; (L3 larva Ce, in situ reporter) PMID:17244357; 3 more
- manf-1: (all stages Ce, expression assay) PMID:31138438
- enol-1: (larva Ce, in situ reporter) PMID:15338614; (adult Ce, in situ reporter) PMID:15338614
- Y56A3A.22: (Nematoda Life Stage, in situ reporter) PMID:33547005
- grl-25: (adult Ce, in situ reporter) PMID:15338614; (larva Ce, in situ reporter) PMID:15338614
- syp-3: (Nematoda Life Stage, immunohistochemistry) PMID:17565948
- Y40B1B.7: (Nematoda Life Stage, in situ reporter) PMID:21611156; (adult Ce, in situ reporter) PMID:15338614; 3 more
- cit-1.2: (adult Ce, in situ reporter) PMID:15338614; (Nematoda Life Stage, in situ reporter) PMID:23903194; 1 more
- mrps-16: (adult Ce, in situ reporter) PMID:15338614; (larva Ce, in situ reporter) PMID:15338614
- daf-19: (3-fold embryo Ce, in situ reporter) PMID:10882127; (Nematoda Life Stage, in situ reporter) PMID:20923979; 20 more
- mlt-9: (L3 larva Ce, in situ reporter) PMID:16122351; (embryo Ce, in situ reporter) PMID:16122351; 3 more
- ugtp-1: (Nematoda Life Stage, in situ reporter) PMID:17913784
- Y106G6H.1: (adult Ce, in situ reporter) PMID:15338614; (larva Ce, in situ reporter) PMID:15338614
- kbp-4: (Nematoda Life Stage, in situ reporter) PMID:15371340; (Nematoda Life Stage, immunohistochemistry) PMID:15371340
- T01H3.3 (MFS domain-containing protein): (L3 larva Ce, in situ reporter) PMID:11997343; (adult Ce, in situ reporter) PMID:11997343; 1 more
- grd-10 (Ground-like domain-containing protein): (L2 larva Ce, in situ reporter) PMID:17076889; (embryo Ce, in situ reporter) PMID:17076889; 5 more
- C30G4.4: (Nematoda Life Stage, in situ reporter) PMID:22901814
- sex-1: (all stages Ce, northern) PMID:7816808; (Nematoda Life Stage, in situ reporter) PMID:22901814; 8 more
- mir-56: (L4 larva Ce, in situ reporter) PMID:19235721; (L4 larva Ce, in situ reporter) PMID:20421599; 32 more
- rhr-1: (adult Ce, RT-PCR) PMID:16595629; (larva Ce, in situ reporter) PMID:15338614; 6 more
- oig-1: (Nematoda Life Stage, in situ reporter) PMID:26083757; (L1 larva Ce, in situ reporter) PMID:15723795; 2 more
- ctsa-1.1: (larva Ce, in situ reporter) PMID:15338614; (adult Ce, in situ reporter) PMID:15338614; 2 more
- pamn-1: (larva Ce, in situ reporter) PMID:15338614; (adult Ce, in situ reporter) PMID:15338614; 1 more
- sams-3: (adult Ce, in situ reporter) PMID:15338614; (larva Ce, in situ reporter) PMID:15338614
- dohh-1 (Deoxyhypusine hydroxylase): (larva Ce, in situ reporter) PMID:15338614; (adult Ce, in situ reporter) PMID:15338614
- srj-57: (larva Ce, in situ reporter) PMID:15338614; (adult Ce, in situ reporter) PMID:15338614
- haf-4: (larva Ce, in situ reporter) PMID:15338614; (Nematoda Life Stage, western) PMID:19403699; 2 more
- lev-8 (AcetylCholine Receptor): (Nematoda Life Stage, in situ reporter) PMID:15990870
- eif-3.G: (adult Ce, RNA in situ) PMID:16854972; (Nematoda Life Stage, in situ reporter) PMID:34323215
- mes-6: (adult Ce, immunohistochemistry) PMID:9609830; (Nematoda Life Stage, immunohistochemistry) PMID:9609830; 3 more
- dmd-4: (L4 larva Ce, in situ reporter) PMID:17244357; (adult Ce, in situ reporter) PMID:15338614; 7 more
- spdl-1: (Nematoda Life Stage, immunohistochemistry) PMID:18936247; (Nematoda Life Stage, immunohistochemistry) PMID:18765790
- lem-3: (Nematoda Life Stage, in situ reporter) PMID:29463814
- klp-15 (Kinesin motor domain-containing protein): (blastula embryo Ce, RNA in situ) PMID:15850386; (Nematoda Life Stage, immunohistochemistry) PMID:28910277; 6 more
- vha-1: (larva Ce, RNA in situ) PMID:22426883; (embryo Ce, RNA in situ) PMID:22426883; 1 more
- mir-1: (L2 larva Ce, northern) PMID:12672692; (L2 larva Ce, northern) PMID:11679671; 18 more
- lron-5: (adult Ce, in situ reporter) PMID:11997343; (adult Ce, in situ reporter) PMID:15338614; 7 more
- chup-1 (Cholesterol uptake protein 1): (larva Ce, in situ reporter) PMID:15338614; (L1 larva Ce, in situ reporter) PMID:22479487; 7 more
- znf-593: (larva Ce, in situ reporter) PMID:15338614; (adult Ce, in situ reporter) PMID:15338614
- ces-1: (Nematoda Life Stage, in situ reporter) PMID:22901814
- lrp-2: (adult Ce, in situ reporter) PMID:15338614; (larva Ce, in situ reporter) PMID:15338614
- ZK632.12: (larva Ce, in situ reporter) PMID:15338614; (adult Ce, in situ reporter) PMID:15338614
- C04F5.8: (embryo Ce, in situ reporter) PMID:11997343; (adult Ce, in situ reporter) PMID:11997343; 4 more
- sid-5: (Nematoda Life Stage, in situ reporter) PMID:22981770; (Nematoda Life Stage, immunohistochemistry) PMID:22981770
- zig-10: (Nematoda Life Stage, in situ reporter) PMID:26777275
- nhx-4: (Nematoda Life Stage, in situ reporter) PMID:12021279
- T28D9.1: (adult Ce, in situ reporter) PMID:15338614; (larva Ce, in situ reporter) PMID:15338614
- skr-5: (Nematoda Life Stage, in situ reporter) PMID:25448701
- eif-3.D: (embryo Ce, in situ reporter) PMID:7581455
- lip-1 (Dual specificity protein phosphatase lip-1): (all stages Ce, in situ reporter) PMID:11161219; (adult hermaphrodite Ce, immunohistochemistry) PMID:12169634; 4 more
- srz-42: (larva Ce, in situ reporter) PMID:15338614; (adult Ce, in situ reporter) PMID:15338614
- dod-23: (L4 larva Ce, RT-PCR) PMID:24569038
- bus-2: (L4 larva Ce, in situ reporter) PMID:20980242; (L3 larva Ce, in situ reporter) PMID:20980242; 3 more
- sre-24: (larva Ce, in situ reporter) PMID:15338614; (adult Ce, in situ reporter) PMID:15338614
- gas-1: (larva Ce, in situ reporter) PMID:11278828
- sqr-1: (adult Ce, in situ reporter) PMID:7581455; (L4 larva Ce, in situ reporter) PMID:7581455; 7 more
- tap-1: (larva Ce, in situ reporter) PMID:15338614; (adult Ce, in situ reporter) PMID:15338614
- hcp-3: (Nematoda Life Stage, immunohistochemistry) PMID:10524621; (Nematoda Life Stage, immunohistochemistry) PMID:15371539; 9 more
- ceh-34: (fully-elongated embryo Ce, in situ reporter) PMID:19427847; (fully-elongated embryo Ce, in situ reporter) PMID:17244357; 13 more
- F55A4.3: (L2 larva Ce, in situ reporter) PMID:21740898; (adult Ce, in situ reporter) PMID:21740898; 4 more
- sre-43: (larva Ce, in situ reporter) PMID:15338614; (adult Ce, in situ reporter) PMID:15338614
- atg-4.2: (Nematoda Life Stage, in situ reporter) PMID:30880001
- C55H1.1: (adult Ce, in situ reporter) PMID:15338614; (larva Ce, in situ reporter) PMID:15338614
- K01A2.3 (pseudo): (Nematoda Life Stage, in situ reporter) PMID:21611156
- C17H12.11: (larva Ce, in situ reporter) PMID:15338614; (adult Ce, in situ reporter) PMID:15338614
- acer-1: (embryo Ce, RNA in situ) PMID:16854972; (L3 larva Ce, RNA in situ) PMID:16854972; 4 more
- nhr-90: (adult Ce, in situ reporter) PMID:17244357; (L4 larva Ce, in situ reporter) PMID:17244357; 4 more
- hil-4: (Nematoda Life Stage, immunohistochemistry) PMID:11245572; (all stages Ce, immunohistochemistry) PMID:11245572
- rsp-4: (adult Ce, in situ reporter) PMID:10906451; (embryo Ce, in situ reporter) PMID:10906451; 1 more
- odr-3: (adult Ce, in situ reporter) PMID:15338614; (larva Ce, in situ reporter) PMID:15338614; 3 more
- xbx-6: (adult Ce, in situ reporter) PMID:15338614; (larva Ce, in situ reporter) PMID:15338614
- clr-1: (Nematoda Life Stage, expression assay) PMID:28634272; (Nematoda Life Stage, in situ reporter) PMID:29742100
- lgc-55: (Nematoda Life Stage, in situ reporter) PMID:26348462; (Nematoda Life Stage, in situ reporter) PMID:19477154
- cubn-1: (larva Ce, in situ reporter) PMID:15338614; (adult Ce, in situ reporter) PMID:15338614
- ttbk-3: (Nematoda Life Stage, in situ reporter) PMID:28636662; (Nematoda Life Stage, in situ reporter) PMID:26976437
- oatr-1: (larva Ce, in situ reporter) PMID:15338614; (adult Ce, in situ reporter) PMID:15338614
- gpb-1: (Nematoda Life Stage, immunohistochemistry) PMID:8752216; (L4 larva Ce, immunohistochemistry) PMID:8752216; 5 more
- mir-73: (L3 larva Ce, northern) PMID:12672692; (embryo Ce, RT-PCR) PMID:23599497; 10 more
- mir-268: (embryo Ce, RT-PCR) PMID:23599497; (fully-elongated embryo Ce, in situ reporter) PMID:18981266; 10 more
- phb-2: (3-fold embryo Ce, in situ reporter) PMID:19812672; (L1 larva Ce, in situ reporter) PMID:19812672; 8 more
- cdc-73: (larva Ce, in situ reporter) PMID:15338614; (adult Ce, in situ reporter) PMID:15338614
- mrps-17: (adult Ce, in situ reporter) PMID:15338614; (larva Ce, in situ reporter) PMID:15338614
- tat-5: (Nematoda Life Stage, in situ reporter) PMID:29367422; (adult Ce, in situ reporter) PMID:18831765; 7 more
- ceh-79: (adult Ce, in situ reporter) PMID:17244357; (L2 larva Ce, in situ reporter) PMID:17244357; 3 more
- his-2: (Nematoda Life Stage, immunohistochemistry) PMID:16968818; (larva Ce, in situ reporter) PMID:15338614
- tre-3: (adult Ce, in situ reporter) PMID:15338614; (larva Ce, in situ reporter) PMID:15338614
- chs-2: (L4-adult molt Ce, in situ reporter) PMID:11589574; (L3-L4 molt Ce, in situ reporter) PMID:11589574; 2 more
- egli-1: (larva Ce, in situ reporter) PMID:15338614; (adult Ce, in situ reporter) PMID:15338614
- mut-14: (L3 larva Ce, in situ reporter) PMID:22713602; (L4 larva Ce, in situ reporter) PMID:22713602; 4 more
- ifc-2: (Nematoda Life Stage, immunohistochemistry) PMID:18452552; (Nematoda Life Stage, immunohistochemistry) PMID:12204276; 8 more
- drh-3: (Nematoda Life Stage, immunohistochemistry) PMID:19804758; (L4 larva Ce, western) PMID:19804758; 10 more
- glh-4 (ATP-dependent RNA helicase glh-4): (all stages Ce, immunohistochemistry) PMID:10851135; (Nematoda Life Stage, immunohistochemistry) PMID:10851135
- T01C3.2: (Nematoda Life Stage, in situ reporter) PMID:21611156
- ssp-19: (adult Ce, RNA in situ) PMID:16854972
- cosa-1: (Nematoda Life Stage, in situ reporter) PMID:22464324
- cap-2: (adult Ce, in situ reporter) PMID:15338614; (larva Ce, in situ reporter) PMID:15338614
- mel-11: (embryo Ce, northern) PMID:10208747; (embryo Ce, immunohistochemistry) PMID:14522875; 10 more
- jun-1: (adult Ce, in situ reporter) PMID:23586691; (adult Ce, in situ reporter) PMID:24178943; 6 more
- ostd-1: (adult Ce, in situ reporter) PMID:15338614; (larva Ce, in situ reporter) PMID:15338614
- F09E5.3: (adult Ce, in situ reporter) PMID:15338614; (larva Ce, in situ reporter) PMID:15338614
- vps-36: (Nematoda Life Stage, immunohistochemistry) PMID:26906413; (adult Ce, in situ reporter) PMID:15338614; 1 more
- vps-33.1: (Nematoda Life Stage, in situ reporter) PMID:27558849; (Nematoda Life Stage, in situ reporter) PMID:25273556
- W01G7.4: (embryo Ce, in situ reporter) PMID:11997343; (adult Ce, in situ reporter) PMID:11997343; 4 more
- msp-56: (Nematoda Life Stage, immunohistochemistry) PMID:15975936
- nhr-75: (all stages Ce, in situ reporter) PMID:10545240
- inx-21: (Nematoda Life Stage, immunohistochemistry) PMID:25195067; (adult Ce, in situ reporter) PMID:19621339; 1 more
- atf-7: (all stages Ce, in situ reporter) PMID:23586691
- ego-1: (adult Ce, western) PMID:19804758; (adult Ce, western) PMID:15911573; 15 more
- set-1: (embryo Ce, RNA in situ) PMID:12119097; (L3 larva Ce, northern) PMID:12119097; 19 more
- dct-1: (Nematoda Life Stage, in situ reporter) PMID:25896323; (all stages Ce, in situ reporter) PMID:25896323
- ceh-5: (L1 larva Ce, in situ reporter) PMID:17244357; (adult Ce, in situ reporter) PMID:17244357; 5 more
- F55C12.4: (embryo Ce, in situ reporter) PMID:17612406; (larva Ce, in situ reporter) PMID:17612406
- ehs-1: (Nematoda Life Stage, immunohistochemistry) PMID:11483962
- ubxn-3: (L1 larva Ce, RT-PCR) PMID:17498661; (Nematoda Life Stage, immunohistochemistry) PMID:20977550; 8 more
- csb-1: (elongating embryo Ce, RNA in situ) PMID:12095617; (gastrulating embryo Ce, RNA in situ) PMID:12095617; 7 more
- acox-1.1: (Nematoda Life Stage, in situ reporter) PMID:29863473; (Nematoda Life Stage, in situ reporter) PMID:29537254; 1 more
- ztf-31: (L4 larva Ce, in situ reporter) PMID:17244357; (L3 larva Ce, in situ reporter) PMID:17244357; 3 more
- fos-1: (L3 larva Ce, in situ reporter) PMID:17942488; (L3 larva Ce, in situ reporter) PMID:17244357; 8 more
- col-63: (L4 larva Ce, in situ reporter) PMID:29604168
- glo-1: (embryo Ce, immunohistochemistry) PMID:15843430; (L1 larva Ce, immunohistochemistry) PMID:15843430; 10 more
- tbc-3: (Nematoda Life Stage, in situ reporter) PMID:18497747
- bnc-1: (Nematoda Life Stage, expression assay) PMID:28056346
- fib-1: (Nematoda Life Stage, immunohistochemistry) PMID:18804378; (Nematoda Life Stage, in situ reporter) PMID:20149852
- pcmd-1: (Nematoda Life Stage, expression assay) PMID:30982652; (4-cell embryo Ce, expression assay) PMID:34545391; 2 more
- ddl-1: (Nematoda Life Stage, in situ reporter) PMID:22265419
- Y73E7A.3: (larva Ce, in situ reporter) PMID:15338614; (adult Ce, in situ reporter) PMID:15338614
- acdh-7: (larva Ce, in situ reporter) PMID:15338614; (adult Ce, in situ reporter) PMID:15338614; 1 more
- zipt-17: (larva Ce, in situ reporter) PMID:15338614; (adult Ce, in situ reporter) PMID:15338614
- zyg-8: (Nematoda Life Stage, in situ reporter) PMID:11702948; (L4 larva Ce, immunohistochemistry) PMID:22956537; 7 more
- fog-1: (L3 larva Ce, immunohistochemistry) PMID:17279572; (Nematoda Life Stage, in situ reporter) PMID:26564160; 3 more
- grl-10: (L4 larva Ce, in situ reporter) PMID:17076889; (embryo Ce, in situ reporter) PMID:17076889; 6 more
- mcm-3: (Nematoda Life Stage, immunohistochemistry) PMID:22249291; (Nematoda Life Stage, in situ reporter) PMID:35334227; 1 more
- gcn-1: (all stages Ce, in situ reporter) PMID:25101958
- lpr-5: (adult Ce, RNA in situ) PMID:15987632; (L2 larva Ce, RNA in situ) PMID:15987632; 4 more
- hda-1: (adult Ce, immunohistochemistry) PMID:11940660; (Nematoda Life Stage, in situ reporter) PMID:20442418; 15 more
- idhb-1 (putative isocitrate dehydrogenase): (larva Ce, in situ reporter) PMID:15338614; (adult Ce, in situ reporter) PMID:15338614
- F47D12.6: (larva Ce, in situ reporter) PMID:15338614; (adult Ce, in situ reporter) PMID:15338614
- F16A11.1: (larva Ce, in situ reporter) PMID:15338614; (adult Ce, in situ reporter) PMID:15338614

Structure: C. elegans anatomical entity
An anatomical entity of the nematode Caenorhabditis elegans.
Identifier: WBbt:0000100
Child terms with annotated genes: Cell (4923); Functional system (5725); Anatomy (5205); Nucleus (8)
